Ganglioside GQ1c (d18:1/22:0)
Homo sapiens, Harmonizome dataset HMDB Metabolites of Enzymes

Link: http://www.hmdb.ca/metabolites/HMDB11954
Set type: metabolite
Association: protein-metabolite associations by manual literature curation
Measurement: association by literature curation

Genes (39):
- CPTP (ceramide-1-phosphate transfer protein)
- GLTP (glycolipid transfer protein)
- PIGH (phosphatidylinositol glycan anchor biosynthesis class H)
- CD1C (CD1c molecule)
- PIGX (phosphatidylinositol glycan anchor biosynthesis class X)
- NPC2 (NPC intracellular cholesterol transporter 2)
- PIGZ (phosphatidylinositol glycan anchor biosynthesis class Z (Gwada blood group))
- PIGU (phosphatidylinositol glycan anchor biosynthesis class U)
- PIGT (phosphatidylinositol glycan anchor biosynthesis class T)
- PIGK (phosphatidylinositol glycan anchor biosynthesis class K)
- PIGV (phosphatidylinositol glycan anchor biosynthesis class V)
- PIGY (phosphatidylinositol glycan anchor biosynthesis class Y)
- PIGW (phosphatidylinositol glycan anchor biosynthesis class W)
- PLEKHA8P1 (pleckstrin homology domain containing A8 pseudogene 1)
- PIGF (phosphatidylinositol glycan anchor biosynthesis class F)
- GLTPD2 (glycolipid transfer protein domain containing 2)
- CD1A (CD1a molecule)
- PIGB (phosphatidylinositol glycan anchor biosynthesis class B)
- PIGL (phosphatidylinositol glycan anchor biosynthesis class L)
- PIGA (phosphatidylinositol glycan anchor biosynthesis class A)
- LBP (lipopolysaccharide binding protein)
- PIGP (phosphatidylinositol glycan anchor biosynthesis class P)
- PIGO (phosphatidylinositol glycan anchor biosynthesis class O)
- GM2A (ganglioside GM2 activator)
- CD1E (CD1e molecule)
- GBA2 (glucosylceramidase beta 2)
- PIGM (phosphatidylinositol glycan anchor biosynthesis class M)
- CD1D (CD1d molecule)
- PLEKHA8 (pleckstrin homology domain containing A8)
- PIGG (phosphatidylinositol glycan anchor biosynthesis class G (EMM blood group))
- GBGT1 (globoside alpha-1,3-N-acetylgalactosaminyltransferase 1 (FORS blood group))
- GPAA1 (glycosylphosphatidylinositol anchor attachment 1)
- PIGC (phosphatidylinositol glycan anchor biosynthesis class C)
- B3GALT5 (beta-1,3-galactosyltransferase 5)
- PIGS (phosphatidylinositol glycan anchor biosynthesis class S)
- PIGQ (phosphatidylinositol glycan anchor biosynthesis class Q)
- CD1B (CD1b molecule)
- PIGN (phosphatidylinositol glycan anchor biosynthesis class N)
- B3GNT5 (UDP-GlcNAc:betaGal beta-1,3-N-acetylglucosaminyltransferase 5)
